Transcription factor: ZNF177 (zinc finger protein 177)
Organism: Homo sapiens
Source: ChEA3 tissue library, all tissues
Content: genes co-expressed with the factor in samples of this tissue

Co-expressed genes (300):
ZNF559-ZNF177, GPR6, JAKMIP2, BTBD8, ARR3, FXYD6, TUBA1A, IQCK, DUS4L, RP11-17M15.2, RP11-447L10.1, PCDHB14, ZNF555, KCNIP1, FZD3, PAX6, FIGNL1, STMN4, RP11-228M15.1, SSBP2, HEPN1, AGBL3, RP11-436J20.1, UFSP2, RAB41,
HSD11B1L, KLHL7, MAGED4B, PSPHP1, PCDHB2, GSTA4, NREP, PNPLA8, UBE2V2P2, WSB1, DLX6, SKP1, CADM1, KBTBD6, TUBB2B, ZNF227, CRMP1, RP5-891H21.5, SEC61A2, TCEANC, RP4-657E11.10, CES5A, KLHL4, RPL30P14, MLLT11,
HSDL1, SNRPN, DNAAF4, USP11, RP11-113D6.10, FAM220CP, NPY2R, FDFT1, GGT8P, UCHL1, YWHAQ, ZMYND19P1, SCN1A, NICOL1, PIGFP2, FNBP1L, PNMA1, SEPTIN7, BEX1, STK36, CXADRP1, ATP6V1G2, ZFP14, SRGAP3, ENPP6,
TDRKH, SRP14, UBE2E3, DNAJC18, HSD17B7P2, CSTPP1, ZNF2, FAM120B, BRWD1, MAGED1, GCNT2, SCHIP1, ATOH7, RUFY2, DPYSL4, CXADR, REM2, GET1, PCDH18, ZNF627, ZNF449, BLCAP, ATAT1, TUBB2A, EFCAB7,
RP11-332L8.1, SKA2, RPS3P1, DNAJC27, PLCH1, DACH2, PCDHGB4, RNF182, ARL3, CDH10, PHYHIPL, LRRTM1, AP000641.1, MAP1B, DTD1, ZSCAN26, GABARAPL2, JPT1, CHCHD6, WDR48, ATCAY, ARID4B, DET1, FEZ1, TUBAP2,
SRP9, RNF2, ZNF737, RCN2, FAM227A, SLC18B1, ZNF675, MACROH2A2, RPL30P3, POU3F3, PTPRO, LRRTM2, KMT2E, CHD7, TKTL1, DCC, LY6H, TUBB2BP1, TSPAN3, TAF7, ZNF813, GKAP1, BBS4, CDH8, ZNF773,
PCSK5, GPM6B, RFX4, RP11-392A14.9, DPYSL5, DDAH2, MYO16, ZNF138, SYT4, ZNF322P1, TOMM70, RP4-607J2.1, PAK3, FBXO16, BNIP3, IFT74, ZNF695, DHRS7B, LMO3, TAGLN3, TCTN2, CTNNA2, BEX4, PACRGL, TRO,
KCNK10, BBS2, FAM241B, TERF2IP, REEP1, BSCL2, GSPT2, RIC3, RBM4B, TM2D3, WDR41, GPBP1, GAL3ST4, EPHB1, RP11-266K4.1, ZC4H2, INA, TTC9B, NOVA1, CD200, SOX11, FBXO43, USE1, DOP1A, ZFHX4,
ZNF285, MAP2, NTMT2, OAZ2, CHRNA4, TSPYL4, TMEM237, RP11-177B4.1, TMSB15A, ARID4A, TECRP2, LRRC4C, HS6ST3, MORN4, RO60, STMN1, DCAKD, AKAP6, H3-3B, BMERB1, CPT1C, USP30, PON3, FAM229B, TUBB3,
SOX1, PAFAH1B3, PTBP2, CLCC1, PAAF1, ETV1, MATCAP2, ARMCX3, ADGRA1, EFNA5, RUFY3, STOX2, EGR4, LCA5, HACD3, NLGN1, DYNLT2B, KLC1, AC005086.2, TTC3, CSTF3, TRIM36, MFSD11, AL365202.1, CNTNAP2,
ZBED11, RP11-606M12.1, TPI1, MAGED2, COLGALT2, AC005086.1, DPF2, RPL7L1P9, DENND6B, ANKFN1, ATP6V0A1, BTF3L4, RDH11, RP11-93I21.2, CDK17, ZNF677, ZNF382, RBBP4, ZNF713, SNTG1, ZNF521, ZNF568, IP6K2, MSANTD3-TMEFF1, PGAP1,
ZC2HC1A, EIF1B, HDAC2, ATXN7L3B, GPM6A, CTD-3006G17.2, SCRG1, RFTN2, RP4-728D4.3, C3orf70, ZNF772, NLGN3, CTD-2158P22.4, GDPD1, SYT11, ARHGAP19-SLIT1, C18orf32, YTHDF2, PRDX2, TCTN1, CD300LD, RPS10P16, NUDT11, ULBP1, CCDC184
